# intracellular organelle lumen

Organism: Pseudomonas aeruginosa PAO1
Source: Gene Ontology annotations
Aspect: cellular component
Evidence codes: IEA electronic annotation

An organelle lumen that is part of an intracellular organelle.

Genes annotated directly (1):
- PA3568 (propionyl-CoA synthetase): located in, IEA

Identifier: GO:0070013
Parent terms: is a organelle lumen; part of intracellular organelle
